# Thada

Organism: Mus musculus
Source: miEAA, miRTarBase mature

microRNAs (5):
mmu-miR-185-5p, mmu-miR-3473a, mmu-miR-704, mmu-miR-741-3p, mmu-miR-882
